Gene set: nipple
Species: Homo sapiens
Database: Harmonizome dataset TISSUES Text-mining Tissue Protein Expression Evidence Scores
Description: The protuberance of a mammary gland upon which in the female the lactiferous ducts open and from which milk is drawn. (BRENDA Tissue and Enzyme Source Ontology, BTO_0000821)
Set type: tissue
Association: protein-tissue associations from automated text-mining of biomedical literature
Measurement: association by text-mining

Genes (163):
NOTCH1, PMM2, ERBB2, SNN, KRT7, PGR, PIP, BRCA1, STEEP1, BRCA2, ALG6, KLK3, ESR1, RLN1, TBX3, POLK, AR, PTER, TM6SF1, P4HTM, PTHLH, ALG9, PRL, KRT5, ALG12,
SLC25A43, RASSF1, PDLIM1, IFI30, TF, NRG3, EGFR, NARS1, ATP5F1C, KRT14, YAF2, PRKCQ, ELOVL2, BCAS2, INSL3, NPBWR2, GPC3, CLEC2A, SYP, PDLIM3, IKBKG, ITIH2, APOD, DLG3, FBRS,
NKRF, PMM1, SLC25A5, CSN1S1, SCGB1D2, OR10T2, PRICKLE2, ALX1, PRKACB, CTSD, GRB7, AKR1C2, KRT6B, SCPEP1, OR4F29, FUCA2, KRT20, PIP4K2A, HOXD1, DAP, NF1, SPATA21, KLK6, GPX7, SOSTDC1,
ADH6, KRT2, KLK2, UBE2A, ABRA, MAGEE1, FAM120A, CENPC, BLOC1S4, SCN10A, MYH4, KRT15, AMIGO2, TP53, IGF1, UTY, CPLX1, CHGA, EBF1, PER1, NPBWR1, KRT6A, PER3, PRKAR1A, MFF,
DCLRE1C, MKKS, TMEFF2, HMGA2, SIGLEC7, MLANA, INVS, LAX1, SRY, FZD10, CRY1, CENPE, CENPB, MPI, PTPRF, ACOT13, LTBP1, NPY1R, NTRK3, KIF21A, AVPR1B, MTRR, HOXA3, LEF1, SIM2,
SHBG, PDYN, TCN1, ARHGEF7, FHL1, HOXA13, TH, ESD, OR10K2, RDH11, CHD7, GREM1, POMC, MEGF6, LRP5, HSD17B2, RHCG, YES1, GNRH1, FGF2, HSD17B6, NDRG2, DCPS, CD6, RAB1A,
CALCA, LALBA, CTNNBIP1, CDKN2A, LDHA, LOXL1, NCR3, GET4, PRLR, IRF6, HPN, CCND2, NME1
